microRNA set: Attenuation phase
Species: Homo sapiens
Database: miEAA, miRPathDB Reactome mature

microRNAs (17):
- hsa-miR-4724-5p
- hsa-miR-193b-3p
- hsa-miR-4641
- hsa-miR-324-3p
- hsa-miR-365a-3p
- hsa-miR-760
- hsa-miR-6750-5p
- hsa-miR-5581-3p
- hsa-miR-6822-5p
- hsa-miR-429
- hsa-miR-1238-5p
- hsa-miR-5003-5p
- hsa-miR-200c-3p
- hsa-miR-92a-3p
- hsa-miR-615-3p
- hsa-miR-149-5p
- hsa-miR-200b-3p
